# Notch signaling involved in heart development

Organism: Danio rerio
Source: Gene Ontology annotations
Aspect: biological process
Evidence codes: ISS sequence or structural similarity

The series of molecular signals initiated by binding of an extracellular ligand to a Notch receptor on the surface of the target cell and contributing to the progression of the heart over time.

Genes annotated directly (1):
- notch1a (notch receptor 1a): involved in, ISS

Identifier: GO:0061314
Synonyms: Notch signalling involved in heart development
Parent terms: is a Notch signaling pathway; is a cell surface receptor signaling pathway involved in heart development
